Gene set: RTK1
Species: Saccharomyces cerevisiae
Database: YeastEnrichr library PPI Hubs BioGRID 2018
Set type: interaction partners of the named gene

Genes (61):
NOP13, UTP22, NOG1, CDC33, HEK2, ARF3, RPF2, YCK1, SMT3, TDA3, BEM2, MPC54, MRX19, ISW1, NOC3, RTK1, HCA4, PFK1, ERB1, AIM2, YTM1, NAB2, RPN6, BCK1, SNF1,
HSP82, ATG1, GUS1, SSB2, CDC28, TRIM55, CRM1, VAM6, YGR016W, NET1, TPK1, RRS1, NOP7, SET4, EFM3, HNM1, HER1, RPL1A, MCM4, GSF2, YBL055C, SKY1, HAS1, PUF3, NOP12,
SSC1, MRX16, PAT1, CDC14, CKA2, CUB1, PFK2, YMR196W, KSP1, RPB3, ARC1
